Organism: Danio rerio
Source: Alliance of Genome Resources disease annotations
Evidence codes: IEA electronic annotation

Associated genes (2):
- scd (stearoyl-CoA desaturase (delta-9-desaturase)): implicated via orthology, IEA based on SCD5 (Hsa)
- scdb (stearoyl-CoA desaturase b): implicated via orthology, IEA based on SCD5 (Hsa)

Disease: autosomal dominant nonsyndromic deafness 79
An autosomal dominant nonsyndromic deafness that has material basis in heterozygous mutation in the SCD5 gene on chromosome 4q21.22.
Identifier: DOID:0112160
Synonyms: autosomal dominant deafness 79; DFNA79; HEARING LOSS, AUTOSOMAL DOMINANT 79
Parent terms: is a autosomal dominant nonsyndromic deafness
